bronchiolitis obliterans organizing pneumonia
Homo sapiens, Harmonizome dataset DISEASES Text-mining Gene-Disease Association Evidence Scores

An obstructive lung disease that involves granulation tissue plugs within lumens of small airways, sometimes with complete obstruction of small airways and granulation tissue extending into alveolar ducts and alveoli. (Human Disease Ontology, DOID_2798)

Set type: disease
Association: gene-disease associations from automated text-mining of biomedical literature
Measurement: association by text-mining

Genes (36):
TOMM5, CD4, FHOD1, UNC119, MUC1, PIK3C2A, HSPG2, PRTN3, TOMM40, EVL, CCL2, VIM, B3GAT1, COL1A2, CCL18, FN1, TIMP2, VCAN, CRP, BGN, HLA-DRB1, LARS1, CDAN1, IL2RA, MMP2,
EMD, ALB, FASLG, DCN, OAT, PDGFRB, DPT, CD68, CBLIF, CCL13, IL1B
